Organism: Homo sapiens
Source: Harmonizome dataset GO Molecular Function Annotations 2025
Set type: molecular function
Association: gene-molecular function associations from curated gene annotations
Measurement: association by literature curation

Genes (30):
MINDY4 UCP3 TRPM6 SLC8A2 ATP2B1 SLC12A6 SLC4A8 ATP2B3 SLC11A2 SLC11A1 ATP2A3 CNNM4 TMEM165 TRPM7 MRS2 ITPR2 ZDHHC13 ATP2B4 SLC23A1 SLC39A2 NIPA1 MAGT1 CLDN16 SLC41A1 SLC41A2
SLC12A2 CNNM2 ITPR1 MMGT1 TUSC3

Set: metal ion transmembrane transporter activity
Catalysis of the transfer of metal ions from one side of a membrane to the other. (Gene Ontology, GO_0046873)
Link: http://amigo.geneontology.org/amigo/term/GO:0046873
